Organism: Escherichia coli K-12
Source: Gene Ontology annotations
Aspect: molecular function
Evidence codes: IBA biological aspect of ancestor; IEA electronic annotation

Genes annotated directly (1):
- araB (ribulokinase): enables, IBA; IEA

GO term: D-ribulokinase activity
Catalysis of the reaction: ATP + D-ribulose = ADP + D-ribulose 5-phosphate.
Identifier: GO:0019150
Parent terms: is a phosphotransferase activity, alcohol group as acceptor; is a carbohydrate kinase activity
